Organism: Homo sapiens
Source: Enrichr library Enrichr Submissions TF-Gene Coocurrence
Set type: genes that most often occur with a transcription factor in gene lists submitted by users
Resource: http://amp.pharm.mssm.edu/Enrichr

Genes (299):
ACIN1, ACLY, ACTB, ACTG1, ACTR2, ACTR3, AFF4, AHCTF1, AHNAK, ALDOA, ANXA2, ARGLU1, ARID1A, ARID4B, ATP2A2, ATP2B1, ATP5F1A, ATP5F1B, ATRX, AURKB, BHLHE40, BPTF, BRD2, BZW1, CALM1,
CANX, CAPRIN1, CBX3, CBX5, CCAR1, CCNL1, CCT2, CFL1, CHD1, CHD4, CLTC, CNBP, COLEC11, CPSF6, CSDE1, CSE1L, CSNK1A1, CTDSP2, CTNNB1, DDR2, DDX17, DDX21, DDX3X, DDX46, DDX5,
DDX6, DEK, DHX15, DHX9, DNAJA1, DPYSL2, DYNC1H1, EEF1A1, EEF1D, EEF2, EGR1, EIF3A, EIF3E, EIF4A1, EIF4A2, EIF4B, EIF4G1, EIF4G2, EIF5, EIF5B, ENO1, EPRS1, EWSR1, FASN, FLNA,
FLNB, FUBP1, FUS, FXR1, G3BP1, G3BP2, GAPDH, GNAS, GPI, HDAC2, HIF1A, HMGB1, HMGB2, HNRNPA1, HNRNPA2B1, HNRNPA3, HNRNPAB, HNRNPC, HNRNPD, HNRNPDL, HNRNPF, HNRNPH1, HNRNPH3, HNRNPK, HNRNPL,
HNRNPM, HNRNPR, HNRNPU, HOOK1, HOOK2, HSP90AA1, HSP90AB1, HSP90B1, HSPA4, HSPA5, HSPA8, HSPA9, HSPD1, HSPH1, HUWE1, ILF3, IQGAP1, ITGB1, IVNS1ABP, JMJD1C, JUN, KHDRBS1, KIF5B, KMT2C, KPNA2,
KPNB1, KTN1, LARP1, LDHA, LMNA, LMNB1, LRIG1, LRRFIP1, LUC7L3, MACF1, MAP1B, MARCKS, MAT2A, MATR3, MBNL1, MKI67, MRPS12, MRPS7, MTDH, MYCBP2, MYH10, MYH9, NAA15, NACA, NAP1L1,
NASP, NCOA3, NCOR1, NIPBL, NKTR, NOLC1, NONO, NOP56, NOP58, NPM1, NUCKS1, NUCLEOLIN, NUFIP2, OGT, OSBPL8, PABPC1, PAICS, PAPOLA, PARP1, PBRM1, PCBP2, PCM1, PDPK1, PDS5B, PHIP,
PKM, PLEC, PNISR, PNN, POLR1G, PPIA, PPIG, PPP1CB, PPP1R12A, PRKAR1A, PRKDC, PRP4K, PRPF40A, PRRC2C, PSIP1, PTBP1, PTGES3, PTMA, PUM1, PUM2, PXDN, RAD21, RAN, RANBP2, RBBP6,
RBM25, RBM26, RBM39, RBMX, RIF1, ROCK2, RPL13A, RPL15, RPL3, RPL31, RPL4, RPL5, RPL6, RPL7, RPLP0, RPS14, RPS2, RPS23, RPS24, RPS3, RPS6, RSL1D1, RSRC2, RTN4, SCAF11,
SERBP1, SET, SF3B1, SFPQ, SLC25A3, SLC38A2, SLTM, SMARCA4, SMARCA5, SMARCC1, SMC1A, SMC3, SMC4, SON, SPAG9, SPTAN1, SPTBN1, SREK1, SRRM1, SRRM2, SRRT, SRSF1, SRSF10, SRSF11, SRSF2,
SRSF3, SRSF5, SRSF6, SRSF7, SSB, STAG2, STMN1, SUB1, SYNCRIP, TARDBP, TCERG1, TCP1, TFRC, THOC2, THRAP3, TJP1, TMPO, TNPO1, TOP1, TOP2A, TOP2B, TPM1, TPR, TRA2A, TRA2B,
TRAF3, TRIM28, TRIP12, TUBA1B, TUBB, TXNIP, U2SURP, UBC, UBR5, VIM, WNK1, XPO1, XRN2, YBX1, YBX3, YTHDC1, YWHAB, YWHAE, YWHAQ, YWHAZ, ZC3H11A, ZFR, ZNF638, ZRANB2

Gene set: BCLAF1
